Gene list: H2AX complex II
Species: Homo sapiens
Database: Harmonizome dataset CORUM Protein Complexes
Link: http://mips.helmholtz-muenchen.de/genre/proj/corum/complexdetails.html?id=1227
Set type: protein complex
Association: protein-protein complex associations from curated complexes
Measurement: association by literature curation

Genes (10):
CALR, H2AX, H2BC14, H2BC26, H2BC3, H4C15, HSPA5, NPM1, PTCD3, YBX3
